# Scamp4

Organism: Mus musculus
Source: miEAA, miRTarBase mature

microRNAs (2):
mmu-miR-34b-5p, mmu-miR-7b-5p
